GO term: specification of segmental identity, trunk
Species: Drosophila melanogaster
Database: Gene Ontology annotations
Description: The specification of the characteristic structures of trunk segments, following establishment of segment boundaries. In Drosophila, the trunk segments include thoracic segments and abdominal segments A1 to A8. Identity is considered to be the aggregate of characteristics by which a structure is recognized.
Identifier: GO:0035292
Parent terms: is a segment specification; part of trunk segmentation
Child terms with annotated genes: specification of segmental identity, thorax (3); specification of segmental identity, abdomen (4)
Aspect: biological process
Evidence codes: IMP mutant phenotype

Genes annotated directly (1):
- tsh (teashirt): involved in, IMP PMID:1360402; IMP PMID:15936749; IMP PMID:7925029; IMP PMID:9707400

Further genes annotated to more specific terms (6):
- caly (calypso)
- rt (rotated abdomen)
- Pc (Polycomb)
- Antp (Antennapedia)
- Ubx (Ultrabithorax)
- Abd-B (Abdominal B)
